Organism: Mus musculus
Source: Gene Ontology annotations
Aspect: biological process
Evidence codes: IBA biological aspect of ancestor; IDA direct assay; IEA electronic annotation; IMP mutant phenotype; ISO sequence orthology; ISS sequence or structural similarity

Genes annotated directly (6):
- Lypla2 (lysophospholipase 2): involved in, ISS; IEA; ISO
- Abhd2 (abhydrolase domain containing 2): involved in, ISS; IBA; IEA; ISO
- Abhd6 (abhydrolase domain containing 6): involved in, IDA PMID:18096503; IBA; IEA; ISO
- Ces1d (carboxylesterase 1D): involved in, IDA PMID:15220344
- Abhd12 (abhydrolase domain containing 12): involved in, IDA PMID:18096503; IEA; ISO
- Mgll (monoglyceride lipase): involved in, IDA PMID:18096503; IMP PMID:20729846; ISO

Further genes annotated to more specific terms (28):
- Aadac (arylacetamide deacetylase)
- Abhd12b (abhydrolase domain containing 12B)
- Abhd16a (abhydrolase domain containing 16A)
- Abhd16b (abhydrolase domain containing 16B)
- Apoa2 (apolipoprotein A-II)
- Apoa5 (apolipoprotein A-V)
- Apob (apolipoprotein B)
- Apoc3 (apolipoprotein C-III)
- Cps1 (carbamoyl-phosphate synthetase 1)
- Dagla (diacylglycerol lipase, alpha)
- Daglb (diacylglycerol lipase, beta)
- Ddhd2 (DDHD domain containing 2)
- Dgkd (diacylglycerol kinase, delta)
- Faah (fatty acid amide hydrolase)
- Fabp4 (fatty acid binding protein 4, adipocyte)
- Gpihbp1 (GPI-anchored HDL-binding protein 1)
- Lipc (lipase C, hepatic type)
- Lipe (lipase E, hormone sensitive type)
- Lipg (lipase G, endothelial type)
- Lpl (lipoprotein lipase)
- Plb1 (phospholipase B1)
- Pnlip (pancreatic lipase)
- Pnliprp1 (pancreatic lipase related protein 1)
- Pnliprp2 (pancreatic lipase-related protein 2)
- Pnpla1 (patatin-like phospholipase domain containing 1)
- Pnpla2 (patatin-like phospholipase domain containing 2)
- Pnpla3 (patatin-like phospholipase domain containing 3)
- Pnpla5 (patatin-like phospholipase domain containing 5)

GO term: acylglycerol catabolic process
The chemical reactions and pathways resulting in the breakdown of acylglycerol, any mono-, di- or triester of glycerol with (one or more) fatty acids.
Identifier: GO:0046464
Synonyms: acylglycerol breakdown; acylglycerol catabolism; acylglycerol degradation
Parent terms: is a acylglycerol metabolic process; is a neutral lipid catabolic process; is a glycerolipid catabolic process
Child terms with annotated genes: triglyceride catabolic process (20); diacylglycerol catabolic process (7); monoacylglycerol catabolic process (7)
